Organism: Rattus norvegicus
Source: Gene Ontology annotations
Aspect: biological process
Evidence codes: IBA biological aspect of ancestor; IDA direct assay; IEA electronic annotation; ISO sequence orthology

Genes annotated directly (11):
- A1cf (APOBEC1 complementation factor): acts upstream of or within, ISO | involved in, ISO
- Adar (adenosine deaminase, RNA-specific): involved in, ISO
- Adarb1 (adenosine deaminase, RNA-specific, B1): involved in, IDA PMID:14660658; ISO
- Apobec1: acts upstream of or within, ISO | involved in, IDA PMID:8511591; IEA; ISO
- Apobec2: acts upstream of or within, ISO
- Dnajb11 (DnaJ heat shock protein family (Hsp40) member B11): acts upstream of or within, ISO
- Hnrnpab (heterogeneous nuclear ribonucleoprotein A/B): involved in, ISO
- Mettl14 (methyltransferase 14, N6-adenosine-methyltransferase non-catalytic subunit): involved in, IEA; ISO
- Mettl3 (methyltransferase 3, N6-adenosine-methyltransferase complex catalytic subunit): involved in, IBA; IEA; ISO
- Syncrip (synaptotagmin binding, cytoplasmic RNA interacting protein): involved in, ISO
- Wtap (WT1 associated protein): involved in, IEA

Further genes annotated to more specific terms (9):
Rpusd2, Pus7, Pus1, Dkc1, Trub2, Rpusd4, Trub1, Pus7l, Rpusd3

GO term: mRNA modification
The covalent alteration of one or more nucleotides within an mRNA molecule to produce an mRNA molecule with a sequence that differs from that coded genetically.
Identifier: GO:0016556
Parent terms: is a RNA modification; is a mRNA metabolic process
Child terms with annotated genes: mRNA pseudouridine synthesis (9)
